Oryza barthii: curated Gene Ontology annotations
Source: UniProt-GOA
Evidence codes: ISS sequence or structural similarity

plastid (cellular component, GO:0009536)
- matK (Maturase): located in, ISS PMID:10588717
